# cerebellar ataxia, neuropathy, and vestibular areflexia syndrome

Organism: Homo sapiens
Source: Alliance of Genome Resources disease annotations
Evidence codes: IAGP association of genotype and phenotype

A syndrome characterized by adult onset of features ranging from isolated sensory peripheral neuropathy to slowly progressive cerebellar ataxia, neuropathy, and vestibular areflexia that has material basis in homozygous or compound heterozygous pentanucleotide repeat expansion or truncation mutations in the RFC1 gene on chromosome 4p14. Additional associated features include cough and gastroesophageal reflux.

Associated genes (1):
- RFC1 (replication factor C subunit 1): implicated, IAGP PMID:30926972; IAGP PMID:32040566; IAGP PMID:35970061; 1 more

Identifier: DOID:0070148
Synonyms: CANVAS; CEREBELLAR ATAXIA WITH NEUROPATHY AND BILATERAL VESTIBULAR AREFLEXIA SYNDROME; hereditary sensory and autonomic neuropathy type 1B; hereditary sensory and autonomic neuropathy, type IB; hereditary sensory and autonomic neuropathy, type I, with cough and gastroesophageal reflux; hereditary sensory neuropathy type 1B
Parent terms: is a hereditary sensory and autonomic neuropathy; is a autosomal recessive disease; is a cerebellar ataxia; is a syndrome; is a gastroesophageal reflux disease; is a Bilateral Vestibulopathy; is a Cough
